Organism: Macaca mulatta
Source: Gene Ontology annotations
Aspect: molecular function
Evidence codes: IBA biological aspect of ancestor; IEA electronic annotation

Genes annotated directly (3):
- DCUN1D2 (defective in cullin neddylation 1 domain containing 2): enables, IEA
- ADPRHL1 (ADP-ribosylhydrolase like 1): enables, IEA
- ADPRH: enables, IBA; IEA

GO term: ADP-ribosylarginine-[protein] hydrolase activity
Catalysis of the reactions: H2O + N(omega)-(ADP-D-ribosyl)-L-arginyl-[protein] = ADP-D-ribose + L-arginyl-[protein], and H2O + N(omega)-(ADP-D-ribosyl)-L-arginine = ADP-D-ribose + L-arginine.
Identifier: GO:0003875
Synonyms: ADP-ribosylarginine hydrolase activity; ADPribosylarginine hydrolase activity
Parent terms: is a hydrolase activity, hydrolyzing N-glycosyl compounds; is a catalytic activity, acting on a protein
